# X-Linked Emery-Dreifuss Muscular Dystrophy

Organism: Homo sapiens
Source: Enrichr library DisGeNET
Set type: genes associated with a disease
Resource: https://www.disgenet.org

Genes (29):
- SYNE2 (spectrin repeat containing nuclear envelope protein 2)
- TOR1AIP1 (torsin 1A interacting protein 1)
- TRAF3 (TNF receptor associated factor 3)
- FKRP (fukutin related protein)
- ANPEP (alanyl aminopeptidase, membrane)
- CAPN3 (calpain 3)
- HSPA8 (heat shock protein family A (Hsp70) member 8)
- TRIM32 (tripartite motif containing 32)
- TMEM43 (transmembrane protein 43)
- LRRC7 (leucine rich repeat containing 7)
- VCP (valosin containing protein)
- ZMPSTE24 (zinc metallopeptidase STE24)
- FHL1 (four and a half LIM domains 1)
- LMNA (lamin A/C)
- TTN (titin)
- ST14 (ST14 transmembrane serine protease matriptase)
- SGCD (sarcoglycan delta)
- SGCB (sarcoglycan beta)
- EMD (emerin)
- ANO5 (anoctamin 5)
- MYH7 (myosin heavy chain 7)
- CAV3 (caveolin 3)
- SGCA (sarcoglycan alpha)
- SYNE1 (spectrin repeat containing nuclear envelope protein 1)
- SGCG (sarcoglycan gamma)
- TCAP (titin-cap)
- GCY (growth control, Y chromosome influenced)
- DAG1 (dystroglycan 1)
- DYSF (dysferlin)
